Organism: Mus musculus
Source: miEAA, NPInter mature

microRNAs (4):
- mmu-miR-320-3p
- mmu-miR-491-5p
- mmu-miR-6240
- mmu-miR-7003-5p

microRNA set: NONMMUG027893
